Organism: Gallus gallus
Source: Gene Ontology annotations
Aspect: biological process
Evidence codes: IBA biological aspect of ancestor; IEA electronic annotation

Genes annotated directly (3):
- H6PD (hexose-6-phosphate dehydrogenase (glucose 1-dehydrogenase)): involved in, IBA; IEA
- PGLS (6-phosphogluconolactonase): involved in, IBA; IEA
- PGD (phosphogluconate dehydrogenase): involved in, IBA; IEA

GO term: pentose-phosphate shunt, oxidative branch
The branch of the pentose-phosphate shunt which involves the oxidation of glucose 6-P and produces ribulose 5-P, reduced NADP+ and carbon dioxide (CO2).
Identifier: GO:0009051
Synonyms: oxidative branch, pentose pathway; oxidative pentose phosphate pathway; pentose phosphate pathway, oxidative branch; pentose phosphate shunt, oxidative branch; pentose-phosphate pathway, oxidative branch
Parent terms: is a NADPH regeneration; is a carbohydrate derivative metabolic process; part of pentose-phosphate shunt
